Transcription factor: PBX1 (PBX homeobox 1)
Species: Homo sapiens
Database: DoRothEA, low-confidence levels D and E
Confidence scale: A (highest, curated) to E (lowest, predicted from motifs or co-expression)

Confidence E, positive mode of regulation (1349):
ANGPT1 ETV1 RENBP MRGPRX1 JAZF1 NUBPL PDHA2 MEF2C NISCH ASH1L DGKZ PCYT1B LIX1L FKBP9 ADAM29 AOC3 SYTL2 SPG11 SALL2 RAB5C SPX CABLES1 RUBCN EFCAB6 OR12D2
TAF7 STARD13 UGT2A1 ANKRD28 PPP1R12B SETDB2 TERF1 NR2F2 PGK1 LRRC43 DCBLD2 C19orf67 SBF2 FGF13 PCDHGA4 TOP2A SSBP2 MKKS EMB DIRAS3 RPL10L CCDC8 LYPLA2 BTLA DLG1
LIF UPP1 ABI2 ANOS1 RSRC1 BMP10 BANP CYP17A1 RPL6 DOK6 GPC4 SLC8A1 TCEAL7 WWP1 ZNF564 LRRIQ1 PNMA1 FBXL7 ARSL ZNF195 SKA2 EXT2 ZNF556 MAP3K3 DHCR24
MSH3 TECPR2 INPP5A DYRK1A UNC79 ZNF492 HS3ST3A1 CACHD1 GZMA SDC2 TBX4 RASSF3 KLHL4 STEAP1B MOGS PML MAPK9 DNAJB6 UBR2 ZNF85 TP73 CDK16 DOCK1 TBC1D5 KANK2
SART3 APBB2 THTPA PRKAR1A SERPINB10 EDDM3B SLC25A25 HLCS NTPCR RNF128 DENND2B ZCWPW2 PLP1 CASD1 CFAP298 OR10V1 CASK HPS3 SLMAP PRMT2 TMEM14C CSRNP3 PPP3CB PECR CAB39L
CT45A6 LGI1 SETBP1 MFF PF4 GALNT11 THRB GUCA1A SOBP IPCEF1 CMBL GPM6A RFPL1 NKX3-2 MORN4 PTGR2 WDFY4 SCART1 TMEM214 FOXP2 RBM24 NRSN1 MPPED2 MC2R NEXMIF
IFIT3 LMO3 ILK ZNF440 TCEAL5 KRTAP24-1 DLG2 RAB11FIP5 TRUB1 CYB5R4 OXNAD1 BPGM ZSCAN31 CSNK1G2 FSBP TMTC1 VSTM4 BACE2 PRKCB RAP1A ZNF331 KDM5D CD36 PRDM5 TAF1A
PLXDC2 ZNF69 FBXL20 IQCC SGMS2 GBF1 BACE1 GYG1 SLC17A4 THOC1 IFT22 PHKG1 SNRNP70 EYA2 UTP14A ZNF429 MRPL16 ZNF362 BCHE SUPT20H RPA1 ELFN1 SGCE ZNF442 LIPK
CACNA2D1 LSAMP GPD1L NFIA AQP4 ASTN1 CTSO ZNF730 GK2 ACOX1 PEX19 TMED8 SCRN1 NAIP ZNF141 VEPH1 SGCA CDC42BPA GPLD1 SNRNP35 HMGN3 IP6K1 PITX1 AKAIN1 C7
IDS CCNG1 DOCK8 RGL1 DMD IFT38 NUCB1 COL21A1 BAK1 PTK2 TPM2 ABCG1 TMEM150C NME7 NDRG1 ZZEF1 ZNF44 DMAC2L MMS19 PRLR RCAN2 WDR7 SERPINH1 GABRR2 HIBADH
TTC17 EPM2A FAM168A CACNA1C AURKAIP1 ABCG2 GALNT2 ARGLU1 TFAP2D MLLT6 SLCO1B7 DCXR PCDHGB7 ALG11 PUS1 UBP1 KIAA0513 NEXN EPB41L3 CCDC30 KRT24 FAM135B RFC1 SORBS1 PTCH1
MAGED4 MEN1 PHTF2 POLD4 WWP2 DIPK1A ZNF700 NFIB KIF13A ZNF100 USP36 GUCY2F EIF2AK4 NEO1 STON1 EIF2AK1 TTLL4 PPM1B SLC24A1 NADSYN1 WDR91 ZFYVE27 ATP13A2 ANXA2 CLASP2
PHACTR3 LRBA AP4S1 IGFBP5 NBEA DAPP1 TOX PIGK PIAS3 RBM43 NDUFV3 HBA1 RPL15 CRPPA TRIM6 FAM13C PRKCA KLHL7 TRPM3 SLC66A3 TCF4 B4GAT1 TMEM245 MACF1 YWHAH
ZNF32 MGP CCDC169-SOHLH2 SLC2A10 HLTF PRKACB OSBPL1A MRPL48 CPNE8 ENOX2 NAP1L5 ZNF443 ADGRL3 PRKN ATF7IP ZNF883 COQ8A SUGCT CCDC83 ZNF107 FRMD4A OAT SPATA20 PREPL WDR47
DDX42 CNOT9 AVPR1A RPS11 CACYBP ARL3 ZSWIM5 ALDH1A1 PDK2 MOAP1 MAPRE2 UTP14C IRAG1 HAVCR1 ZNF827 ZMYM3 RRP15 EPHA4 HOXB2 ELAC2 TP53 ARMCX1 CT45A2 REEP1 ARMH4
ARHGAP6 STOX2 RAB11FIP3 HLF APOBEC2 CCDC50 PTBP2 LPP AR FAM167B SGCD TMEM44 CLN5 COMP LIMS3 KIR2DL1 CAP2 ZNF423 CD33 ATP6V0B DDX5 TIMP3 CALD1 SORBS2 ZNF493
HIP1R ZNF681 HBA2 VWA3B ARPIN NID2 MTUS1 RDH12 PTPRA ORC3 ADAMTSL3 ZMYND19 TRPM2 BBOF1 SPIN1 TLR3 ANTXR2 CELF2 GTF2IRD2B ZNF407 PCDH7 SULT4A1 ARL14EPL CFAP44 PRNP
PCDHB14 TIAL1 EPS8L1 CHMP3 PARVA ITPR2 PDE4D KATNAL1 ASB2 IL10 MMP16 COL3A1 DMGDH SERTAD4 SLC16A2 LCA5 SETSIP NAP1L3 CTDSPL XPO1 TCAF1 LYPD6 HPGDS FBN1 TMEM220
DAAM2 FMN2 FRYL ZFHX4 PEG3 TSPAN2 BCL9 CASQ2 GARNL3 SCPEP1 BEX3 IQCF6 NID1 PCLO SHF SPAG17 SDCCAG8 BCL7C STK31 FKBP6 PRR11 TSPYL5 DST PPT1 CCDC88A
GAK SVIL ANO6 TMEM114 PHIP EFHD2 ZNF99 CDH15 SUCLA2 TMEM161B PRAMEF8 PFKM CPQ PHKG2 METTL24 CPB1 MEIS2 RFT1 HSD17B6 LCTL ZNF521 PTPN13 VWA2 NRXN1 ZNF737
SAG SRARP KCNIP4 AHSG ZSWIM4 FRMD4B PRKD1 ARL5B THNSL2 SLC1A6 GALNT14 CCL11 PRAMEF13 ACAT1 FTO WDR5 ZNF837 ITGA8 MAGED1 PRICKLE1 GUCY1A1 KLK6 GMPPA ATP7B TRIM5
SEPTIN11 P2RY13 MBD4 PGM5 GNPTAB BOC ZBTB7C BOK VPS33B OTX1 NRXN3 ZNF587 COCH SSR2 CHD6 B9D2 ARR3 LSM6 YME1L1 PLCB1 RASIP1 EDNRA PCDHA11 UVRAG PRUNE2
C6orf89 ZNF491 PBX3 EHBP1 PKNOX1 RYR2 ELMO2 IFT122 MAPRE3 MAF TTR PLA2G2D CHRM3 CCDC169 MZT1 PFN2 BBX PLD1 ZNF816 FAT4 ADH1C PITPNM1 IFT54 ZNF726 MOS
LRRC8C MCAT ZCRB1 CDON IRS4 ITGA9 PCNX2 PCDHB4 EBP SLC20A2 SEC16B ZNF14 IER5L OMD DAGLB C20orf204 ERGIC1 HOXB1 PSCA TTC21B CPED1 SLC27A6 NMD3 UBAC2 XXYLT1
CHTOP ZNF718 ARMC3 IFI30 ZNF788P PPARGC1A ARPC5L AKT2 FRMD6 CYYR1 PJA2 ZC4H2 MCTS1 RSBN1L MAP6 RALYL VWA8 MYEF2 ZNF25 TUBB2A TPM1 C2CD3 FGD6 TMEM125 ZC3H12B
SMIM8 PRAMEF5 SH3D19 FOXRED2 ZNF208 PRELP DXO MYOCD GFPT2 DZIP1 SCD5 ANO1 ARRDC4 ADGRA3 NIBAN2 SLC30A7 OPN5 VPS4A FAXDC2 ZNF799 ZNF816-ZNF321P PXYLP1 VPS41 GINM1 FBLN5
MAP1A RBFOX2 DET1 SAR1B ZNF234 MN1 OR52E4 WNT3 MAMDC2 SERPINB6 SLC39A8 ZNF695 IFIT2 HEATR3 NBAS C2orf92 NUCKS1 SH2D4B TSPAN18 MPDZ PIWIL3 DAG1 EIF2AK3 RPS6KA1 TUB
SRCAP MYO5B OLFML3 CEP44 PKD2 PAQR9 ADAMTS13 ZNF207 ABRAXAS1 CD3G APP CHD2 MOBP TNRC18 FERMT2 ZNF253 PCDHB10 MARF1 CHN2 PRAMEF6 CNGB1 ZNF823 DYNC1I2 TUBB4B GLIS2
RBM22 ARPP21 CLDN25 PRICKLE2 SLC25A12 HINT3 CHRDL1 DDO RBBP7 TFDP2 ZNF138 FHL1 VPS13D PIK3R4 ZYG11B INPP4B OTUD7A RGS7BP USP51 FHOD3 SEMA3C AP3M2 GPR158 GGA2 CLK3
KLHL23 ASAH2B GALM ZNF669 TTC24 NAP1L2 C5orf47 POU6F2 PPME1 MACC1 NEMP2 SPATA31G1 APOBEC3C KMT5B PDE5A ZC3H13 TRIQK ARB2A SMARCA1 ABCA9 KDM1B LRRC37A3 NKX6-3 LANCL1 DDX39A
SRP68 ELP4 AKR1C4 PNMA8B CASS4 FPGS NGF PACSIN2 ID4 ANKDD1A SERTAD1 SAT2 ZNF878 MOCS2 LANCL2 KRTAP9-1 LAMA4 GIPR KIDINS220 BEX4 RARB GPRASP2 RDX P2RY10 MAP9
CARD8 ARRDC1 ASB8 NLGN1 PLEKHG3 POGLUT3 KCNMA1 NR1H4 MYH11 ZNF652 HOXA2 SH2D5 RRAS2 KRTAP25-1 TLX1 RGN SH3BGRL NRAP PHKB NDE1 STEAP1 IDE STUM DHRS3 CTTNBP2
HTATSF1 ALPL NMT1 RPF2 UPK1A KCNB1 DIP2A STX2 SMG6 NDN PRRG2 SPMIP2 ZNF513 UFSP2 PARD3 C10orf90 USP13 FZD1 CRTAM ZNF98 ZMYND11 CAVIN2 MITF SEC62 NBPF11
SLC25A26 EVC ZNF431 MAN1A2 VPS35L THRA HMGA2 CLIP1 TEAD1 CALM1 CCBE1 ETF1 BAIAP2 HTT GOLM2 LRFN3 RAB9B ATG16L1 SP4 RNF180 PCDHB3 ANKRD17 ERLIN2 ITPR1 DZIP3
SYNPO2 OR2B11 KHDC1L CLCA4 PLEKHA5 PPP1R15A UNC5C GOLT1B LRRC47 AGTPBP1 MBD5 ANGPTL1 PTCHD3 KCNAB1 OSCAR TMEM252 TRIM16 FOXK2 TTC8 TMEM182 ZNF563 KIF26B AMBN ABCC9 NR3C2
BICRAL LMOD1 CAMSAP1 NPTN ZNF586 SNX25 RPTOR SYNGR2 STAMBPL1 SMARCA2 STX7 IL16 ZNF680 ZNF749 SP100 DEPTOR PDZRN4 ASXL3 NIBAN1 PSIP1 FRMD1 MBNL2 ZNF630 CASP14 ZBTB4
FBXO38 EIF4E3 CLIP3 ZNF714 DIS3L PHYH NPLOC4 DNAJB1 ACSM3 ZBTB38 FZD7 RBMXL3 TNS1 ZNF93 ELF3 FAM20B RUNX1T1 PRAMEF1 GPR156 VCP TECR CIMAP1D FBXL5 ATP5F1A KAT7
ASPH MEIS1 EID1 NRP2 GRIA1 PCDHGA2 ZNF33B ZFPM2 PSMA1 EWSR1 SP2 RPN2 OR4C15 DNM2 EML1 MBTPS2 TMOD4 ALDH7A1 ARL1 PCDH18 ENOX1 TGFBR3 ALDH5A1 NFIX ZNF486
ABHD3 KLHL27 PDE7A PRR16 AKR1C3 PPFIBP2 SETD7 PDGFC ZNF844 COX7A2L MAGI2 PPP1R9A TNP1 GHR REG3G TMEM237 TPRX1 C3orf70 PGR OR1B1 RCC1L LRFN5 BMPR1A ZNF776 QTMAN
PDE11A SLCO1B3 CHURC1 GALC TAF9B AGTR1 AGL SCARB2 CREBL2 FBXO28 CEP68 SLITRK3 ADH5 ZNF682 ZNF704 KBTBD12 SVOPL RMND5B GLI3 HNRNPH1 ZNF678 NAT1 KIAA1217 ZNF91 COL4A6
AXDND1 TNIP2 ADAM7 BCAS3 MTCL2 AGO1 SOX3 SMARCAD1 LNP1 CFL2 OR52N4 NAALADL2 ZNF90 NMNAT3 ZNF391 SLC17A7 ZDHHC15 TTC39B CTF1 TOR1AIP1 FECH JARID2 DYNLT2B PARN RRP1
RNF111 WDR31 CAPN15 PIH1D1 TMEM35A SATB2 ZNF257 TRAPPC12 IBTK PTPN14 PPM1M C1QTNF7 MTFP1 SMARCE1 ATP2B3 OR2L3 CETN2 DIXDC1 CXXC4 FOXP1 RADIL ZNF763 IL22RA1 TAOK3 TGFB1
MACROD2 CCDC73 SYNC FAM162B FOXF2 CARF MSRA PABPC1L KITLG TOP3A SLC34A3 AMOT RRN3 INTS13 MYLK ZFYVE9 SMYD1 CYP2U1 NGDN FXN TMEM47 CADPS2 RANGRF ITFG2 DPP8
TRIM42 CDHR2 LILRA1 SEC23A RMDN2 FBXL17 ZBED3 EXOC4 PFDN4 CSF3R RPRD2 KIR2DS5 KCNMB1 MAPK10 ADGRA2 C10orf53 PARD3B MAPKBP1 SSPN RNF150 FAM168B POFUT4 LRRC36 SLIT2 TPO
TMX4 TPST2 ZNF784 DOCK5 CEP192 FRMD8 SNRK SLC40A1 CAPS2 AAGAB TRIL LGI3 KAT6B PCYOX1 SCCPDH RDH8 FAM171B CDK15 ARHGDIA CEP164 FAXC C1orf185 ERCC3 R3HDM4 ZNF709
CCL24 HERC2 RAB11FIP2 UPF3B SYNE1 KLHDC2 TMPRSS2 TRPM7 TRIM2 FLNB ZNF148 PRKG1 PRAMEF7 MKX HK1 TM6SF1 CYBB PPM1L NANOG KRT40 GPR183 ZFHX3 TRIM16L EIF4G3 CSDE1
DBH RAB5B DPT C3 OSCP1 NEK1 HHAT PPP1R12A CYBRD1 CBX1 SLC50A1 RYK MYBPC1 PALLD AGXT ASH2L CORO1C RAB23 ARMCX2 DYNC1I1 FGF12 FKBP7 OR51L1 APBB1 MSRB3
PCDHB5 TLCD5 TMEM8B GAS1 PLEKHA2 OC90 CDHR4 RIPOR1 CRTAP CTCF BOP1 CLTCL1 DOP1A DHFR2 ESYT2 UBTD1 ZNF232 SSBP3 CAMK2G SEPTIN9 MIMS2 PKDREJ FCGRT VEZF1 SPINK2
BNC2 IGF1R PRR19 ATL2 ST7 EMSY MIMS1 RERG CEP350 DLL4 ATL1 ZNF625 HFE MED16 ERC1 DIP2C FILIP1 IFT81 ZFYVE16 EXTL2 PRPF3 CDC42SE1 A2M PRL ZNF626
GPNMB KIR3DL1 PRDM11 PDE4DIP DYSF GON4L EPDR1 PAM LRRN3 SMG1 MAGED4B CAV1 CNKSR3 PTPRN COQ7 ENPP5 THY1 SLC17A9 CLIC4 DSTN ALKBH8 PLEKHS1 ANK2 PROK2 MEP1B
SGCB DNAJB5 PCF11 CNTLN FBXL22 GTSF1L ATP2B4 ESR1 GUCY1B1 KRABD1 KLHL13 ZNF675 COL5A2 RCAN3 SAMD13 MBP RAB11A CPE RNF122 DMBT1 RABGAP1 JCAD ADD1 DDR2 DAP
UBALD2 LRR1 RAB36 TOP2B EBF1 ZNF223 WDR17 HERC1 ANAPC4 NIPSNAP2 SIM1 LST1 FYCO1 KIR2DS4 TLE6 PEX2 MVD DMRT2 KCNN3 PCDHGB2 NNT PLEKHG7 MINAR1 ERV3-1 MYLK3
ERCC5 SAMD11 CPS1 SERPINA11 OR52B4 TOMM20 ANKRD36 NAA20 TLE4 GLP2R DSG1 NCAM1 CLEC17A OR4K15 ATAD1 CC2D2A HOXA3 EPB41L1 LINGO2 PELI1 ZNF354A SPARCL1 TMOD2 BTBD2 FIGN
DNAAF9 ACSS3 NOSIP GNAI1 CNGA1 ZNF790 KCNJ8 CFAP141 KIR3DL2 WLS IRAK1BP1 TUBAL3 PBXIP1 PDZRN3 TTC28 IFIT5 MXRA7 PDCD1 PAX6 BCOR ZNF441 TRO BEND4 WDR35
